Set: Lymph Node Hyperplasia MP:0008102
Species: Mus musculus
Database: Enrichr library MGI Mammalian Phenotype Level 4 2024
Set type: genes associated with a phenotype
Resource: http://www.informatics.jax.org/

Genes (26):
- Bhlhe40 (basic helix-loop-helix family, member e40)
- Birc3 (baculoviral IAP repeat-containing 3)
- Cdkn1a (cyclin dependent kinase inhibitor 1A)
- Cdkn2b (cyclin dependent kinase inhibitor 2B)
- Cish (cytokine inducible SH2-containing protein)
- Ctsl (cathepsin L)
- Fas (Fas cell surface death receptor)
- Ikzf1 (IKAROS family zinc finger 1)
- Il2 (interleukin 2)
- Il6st (interleukin 6 signal transducer)
- Irf2 (interferon regulatory factor 2)
- Itgal (integrin alpha L)
- Lgals9 (lectin, galactose binding, soluble 9)
- Mark2 (MAP/microtubule affinity regulating kinase 2)
- Nfatc2 (nuclear factor of activated T cells, cytoplasmic, calcineurin dependent 2)
- Pdcd1lg2 (programmed cell death 1 ligand 2)
- Pld4 (phospholipase D family member 4)
- Prkdc (protein kinase, DNA activated, catalytic polypeptide)
- Pten (phosphatase and tensin homolog)
- Ptpn2 (protein tyrosine phosphatase, non-receptor type 2)
- Ptprc (protein tyrosine phosphatase receptor type C)
- Spta1 (spectrin alpha, erythrocytic 1)
- Tank (TRAF family member-associated Nf-kappa B activator)
- Tnip1 (TNFAIP3 interacting protein 1)
- Zbtb46 (zinc finger and BTB domain containing 46)
- Zfp14 (zinc finger protein 14)
